Organism: Xenopus tropicalis
Source: Gene Ontology annotations
Aspect: biological process
Evidence codes: IBA biological aspect of ancestor

Genes annotated directly: involved in, IBA (14):
- LOC116406445 (sodium/glucose cotransporter 1-like)
- slc2a1 (solute carrier family 2 (facilitated glucose transporter), member 1)
- slc2a11 (solute carrier family 2 member 11)
- slc2a11.2 (solute carrier family 2 member 11 gene 2)
- slc2a11l2 (solute carrier family 2, facilitated glucose transporter member 11-like 2)
- slc2a2 (solute carrier family 2 member 2)
- slc2a3 (solute carrier family 2 member 3)
- slc2a4 (solute carrier family 2 (facilitated glucose transporter), member 4)
- slc2a5 (solute carrier family 2 member 5)
- slc2a7 (solute carrier family 2 member 7)
- slc2a9 (solute carrier family 2 member 9)
- slc2a9l (solute carrier family 2, facilitated glucose transporter member 9 like)
- slc5a1 (solute carrier family 5 member 1, gene 1)
- slc5a2 (solute carrier family 5 (sodium/glucose cotransporter), member 2)

Further genes annotated to more specific terms (1):
trarg1

GO term: D-glucose import across plasma membrane
The directed movement of D-glucose from outside of a cell, across the plasma membrane and into the cytosol.
Identifier: GO:0098708
Synonyms: glucose import across plasma membrane; glucose import into cell
Parent terms: is a hexose import across plasma membrane; is a D-glucose transmembrane transport
Child terms with annotated genes: glucose import in response to insulin stimulus (1)
